# ZNF786 (zinc finger protein 786)

Organism: Homo sapiens
Source: ChEA3 tissue library, innate immunity
Content: genes co-expressed with the factor in samples of this tissue

Co-expressed genes (299):
CASP2, SLC68A2P, RP11-214N16.2, ARHGAP19-SLIT1, CD6, TIMM9P1, POLR2C, RP11-490K7.4, RP11-810D13.1, RP11-51F16.9, RPS5P2, RP11-576N17.3, TRAJ23, ASB18, ANKRD30BP1, RRM2, ERVMER34-1, KIF18B, ASF1B, CTD-2302E22.5, CIB4, TRAV36DV7, LSP1P2, TRAJ61, TRAJ56,
TRAJ58, RP11-341N2.5, KRT85, TRAJ54, CTB-31N19.4, C17orf78, PLA2G12AP1, PSKH2, OR7E121P, TRAV41, XXBAC-B476C20.11, SLFN14, ELL2P2, TRAJ57, TSEN15P1, KRT38, RP4-654C18.1, TSPY2, PDIA3P2, TRAJ13, NDUFS5P2, HAUS6P2, TRAJ59, HSFX2, TSPY1,
RP11-1O2.2, TRAJ16, TRAJ36, TRAJ30, TRAJ14, RP11-247I13.6, LINC02694, OR7E15P, RP11-307F22.2, BRS3, KRT25, TSPY9, SNRPCP10, LRRC72, RP4-725G10.4, BCL2L12P1, KLK9, RP11-462H3.2, UBTFL3, MIPEPP1, CTD-2200P10.1, RP11-564D11.3, RPS4XP1, TRBJ2-5, PCNA,
NUP210P3, OGG1, IL21, RP5-854E16.2, TRBV12-3, TBC1D3P5, RP11-467H10.1, RPS27AP3, DRD5, DYNLL1P2, SNRPGP15, RP1-39G22.4, RP11-492C2.1, RP11-445N18.3, DUXAP9, IGFL1P1, CHIAP3, TRAJ40, GARIN1B, RARS1P1, CTD-2318O12.1, DPH6, TCHP, TAF5, ZNF771,
CTD-2248H3.1, TEFM, TMC6, RAD51C, PLGLB1, H2AB2, FAM197Y3, NDUFAF6, NDUFAF4P3, SHISAL2B, DUX4L35, CRYBB2, OR3A1, MDS2, CAVIN3, CHCHD4P4, CTD-2515H24.1, ERCC1, OXA1L, AC096664.1, TNS4, HMGB3P32, TCF24, RP11-350G24.2, DMAC2,
PTPN7, RP11-174N3.4, HELLS, GARIN3, METTL22, EEF1GP2, OR7E94P, ADH4, PRKAB1, CTB-167G5.6, CDC45, GNL3LP1, TAS2R4, ABCB9, TEDC2, RRM2P3, AP3M1, ALG1L13P, CCDC142, B3GNT8, ZMYND19P1, RP11-326E7.1, SGO1, CARD8, NFATC3,
RP3-354N19.3, KIF23, HERC2P10, NDC80, SNRNP40, RP11-286N22.8, SPRYD7, RPL24P8, THEM5, SPATA22, ZNF225, MRM2, RPL32P3, SLC60A2, MTND1P20, IL23R, NT5DC1, RPL5P35, GGTLC5P, RP1-272E8.1, VWA7, GATA2, CCR4, NPM1P42, ZNF528,
BRPF1, TOX4, UTP11, TRIM74, RARG, AC073264.10, RP11-51F16.8, MRPL49, LOXHD1, ARHGEF39, AC006014.8, PTX4, CEP85, SLC13A1, GLP2R, UBE2I, RP11-366L18.1, RP11-598P20.3, RP11-585F1.6, RP11-402P6.15, CKS1B, RP11-353H3.1, RP11-927P21.7, ZNF37A, POLR2J3,
OPA3, FYB2, ZNF596, PPP1R27, EXO1, RAD9B, PRSS53, RAB11FIP1P1, DDX18P5, MUS81, RP3-468K18.5, SIGMAR1, RP5-1065J22.4, GFOD1, TTC39C, RAD51D, SLC75A1, CLCNKB, KLC3, ALOX5AP, HJURP, HOXA1, SYT12, SUGT1P1, YEATS4,
SHPK, SHMT2, CTB-134H23.3, RP11-804M7.1, DTYMK, SYT8, TMEM40, ADH6, RAB40C, NUP88, RP11-264F23.1, CRYBB2P1, JSRP1, DPM1, RP11-318G8.2, MCTP2, RFC3, SEPTIN14, USP39, RNF125, CTSW, RPL23A, RP5-1000K24.2, EIF2B1, ZRANB3,
DDX12P, CLEC16A, ORC5, TAGLN2P1, PPP1CA, NIP7, CCNF, ZNF575, RP11-311P8.2, PPIL2, DUXAP7, EBP, ZNF284, RP11-587D21.1, HMGN2P21, PRAME, ZNF680, RPS17P5, TP63, GLYATL1P1, WDR62, XRCC1, ZNF454, TCF19, SPATA3,
NLRP11, GSTO3P, ECD, PGBD2, RHNO1, RPS2P32, CHAF1B, TMEM143, SDCBP2, CDKN3, MTATP6P1, SLC27A2, AC063976.7, ESRP2, ARAP3, PPIP5K1, GTPBP10, AL589743.1, FXN, ADAT1, CEP72, ZFP92, SLC25A39P1, COX11
